# mRNA transport (GO:0051028)

Organism: Saccharomyces cerevisiae
Source: YeastEnrichr library GO Biological Process 2018
Set type: genes annotated to a Gene Ontology biological process

Genes (31):
CRM1 DBP5 GFD1 GLE1 HMT1 HPR1 IST3 MEX67 MFT1 MIP6 NPL3 NUP100 NUP116 NUP120 NUP82 NUP84 NUP85 PML1 PSE1 SAC3 SEM1 SGF73 STO1 SUB2 SXM1
TEX1 THO2 THP1 THP2 YRA1 ZDS1
